PMC3000836__F1
Homo sapiens, Harmonizome dataset PFOCR Pathway Figure Associations 2024

Comparison of the DC-ATLAS Toll Like Receptor (TLR) 3 pathway with other pathway databases (Pathway Figure Optical Character Recognition, )

Study: PMC3000836
Link: https://pfocr.wikipathways.org/figures/PMC3000836__F1.html
Set type: pathway
Association: protein-pathway associations extracted from figures in published literature
Measurement: association by literature curation

Genes (11):
EFS CD14 CDA TIRAP IRAK4 TAL1 IL6 PTER TAB2 TNF CD40
